Organism: Caenorhabditis elegans
Source: Gene Ontology annotations
Aspect: biological process
Evidence codes: IMP mutant phenotype

Genes annotated directly (3):
- unc-129 (BMP-like protein unc-129): involved in, IMP PMID:9473333
- unc-53 (Adapter protein unc-53;Calponin-homology (CH) domain-containing protein): involved in, IMP PMID:4366476
- tni-1 (Troponin I 1): involved in, IMP PMID:15743415

GO term: backward locomotion
Posterior movement of an organism, e.g. following the direction of the tail of an animal.
Identifier: GO:0043057
Parent terms: is a directional locomotion
